BV virus Major capsid protein VP1 (BKV VP1)
Therapeutic Target Database, clinical trial target

Gene: BKV VP1
Synonyms: Major structural protein VP1
Function: Forms an icosahedral capsid with a T=7 symmetry and a 50 nm diameter. The capsid is composed of 72 pentamers linked to each other by disulfide bonds and associated with VP2 or VP3 proteins. Interacts with gangliosides GT1b and GD1b containing terminal alpha(2-8)-linked sialic acids on the cell surface to provide virion attachment to target cell. This attachment induces virion internalization predominantly through caveolin-mediated endocytosis and traffics to the endoplasmic reticulum. Inside the endoplasmic reticulum, the protein folding machinery isomerizes VP1 interpentamer disulfide bonds, thereby triggering initial uncoating. Next, the virion uses the endoplasmic reticulum-associated degradation machinery to probably translocate in the cytosol before reaching the nucleus. Nuclear entry of the viral DNA involves the selective exposure and importin recognition of VP2/Vp3 nuclear localization signal. In late phase of infection, neo-synthesized VP1 encapsulates replicated genomic DNA in the nucleus, and participates in rearranging nucleosomes around the viral DNA.

Drugs by highest clinical status
Phase 1: MAU868
